# desensitization of G protein-coupled receptor signaling pathway

Organism: Caenorhabditis elegans
Source: Gene Ontology annotations
Aspect: biological process
Evidence codes: IEA electronic annotation

The process that stops, prevents, or reduces the frequency, rate or extent of G protein-coupled receptor signaling pathway after prolonged stimulation with an agonist of the pathway.

Genes annotated directly (1):
- grk-1 (G protein-coupled receptor kinase 1): involved in, IEA

Further genes annotated to more specific terms (1):
arr-1

Identifier: GO:0002029
Synonyms: desensitisation of G-protein coupled receptor protein signalling pathway; desensitization of G-protein coupled receptor protein signaling pathway
Parent terms: is a negative adaptation of signaling pathway; is a negative regulation of G protein-coupled receptor signaling pathway
Child terms with annotated genes: G protein-coupled receptor internalization (1)
